GO term: coenzyme A transmembrane transporter activity
Species: Dictyostelium discoideum
Database: Gene Ontology annotations
Description: Enables the transfer of coenzyme A from one side of a membrane to the other. Coenzyme A, 3'-phosphoadenosine-(5')diphospho(4')pantatheine, is an acyl carrier in many acylation and acyl-transfer reactions in which the intermediate is a thiol ester.
Identifier: GO:0015228
Parent terms: is a organophosphate ester transmembrane transporter activity; is a nucleobase-containing compound transmembrane transporter activity; is a sulfur compound transmembrane transporter activity
Aspect: molecular function
Evidence codes: IBA biological aspect of ancestor; ISS sequence or structural similarity

Genes annotated directly (3):
- mcfP (Graves disease carrier family protein): enables, ISS; IBA
- mcfQ (mitochondrial substrate carrier family protein): enables, IBA
- mcfR (mitochondrial substrate carrier family protein): enables, ISS; IBA
